Organism: Mus musculus
Source: Gene Ontology annotations
Aspect: cellular component
Evidence codes: IBA biological aspect of ancestor; IEA electronic annotation; ISO sequence orthology; ISS sequence or structural similarity

Genes annotated directly (6):
- Mcu (mitochondrial calcium uniporter): part of, ISS; IBA; IEA; ISO
- Mcub (mitochondrial calcium uniporter dominant negative beta subunit): part of, ISO; ISS; IBA
- Micu1 (mitochondrial calcium uptake 1): part of, ISS; IBA; IEA; ISO
- Micu2 (mitochondrial calcium uptake 2): part of, ISS; IBA; IEA; ISO
- Micu3 (mitochondrial calcium uptake family, member 3): part of, IBA
- Smdt1 (single-pass membrane protein with aspartate rich tail 1): part of, IEA; ISS; IBA; ISO

GO term: uniplex complex
A calcium channel complex in the mitochondrial inner membrane capable of highly-selective calcium channel activity. Its components include the EF-hand-containing proteins mitochondrial calcium uptake 1 (MICU1) and MICU2, the pore-forming subunit mitochondrial calcium uniporter (MCU) and its paralog MCUb, and the MCU regulator EMRE.
Identifier: GO:1990246
Synonyms: mitochondrial uniporter complex; mitochondrial uniporter holocomplex
Parent terms: is a calcium channel complex; is a inner mitochondrial membrane protein complex
